Protein Deficiency
Rattus norvegicus, Rat Genome Database disease ontology annotations

A nutritional condition produced by a deficiency of proteins in the diet, characterized by adaptive enzyme changes in the liver, increase in amino acid synthetases, and diminution of urea formation, thus conserving nitrogen and reducing its loss in the urine. Growth, immune response, repair, and production of enzymes and hormones are all impaired in severe protein deficiency. Protein deficiency may also arise in the face of adequate protein intake if the protein is of poor quality (i.e., the content of one or more amino acids is inadequate and thus becomes the limiting factor in protein utilization). (From Merck Manual, 16th ed; Harrison's Principles of Internal Medicine, 12th ed, p406)

Identifier: DOID:9004989
Synonyms: Protein Deficiencies
Parent terms: is a nutritional deficiency disease
Child terms with annotated genes: protein-energy malnutrition (5)
Evidence codes: IEP expression pattern; ISO sequence orthology

Genes annotated directly (5):
- Cat (catalase): ISO from CTD PMID:15865262
- Gsr (glutathione-disulfide reductase): ISO from CTD PMID:15865262
- Insr (insulin receptor): treatment, IEP PMID:19880292
- mt-Cytb (cytochrome b, mitochondrial): IEP PMID:5954822
- Sod1 (superoxide dismutase 1): ISO from CTD PMID:16214328

Further genes annotated to more specific terms (5):
Cox4i1 Lipc Alb Btg1 Cyp19a1
